# monoubiquitinated protein deubiquitination

Organism: Homo sapiens
Source: Harmonizome dataset GO Biological Process Annotations 2025
Set type: biological process
Association: gene-biological process associations from curated gene annotations
Measurement: association by literature curation

The removal of the ubiquitin group from a monoubiquitinated protein. (Gene Ontology, GO_0035520)

Genes (9):
- ATXN3 (ataxin 3)
- MAGI1 (membrane associated guanylate kinase, WW and PDZ domain containing 1)
- USP1 (ubiquitin specific peptidase 1)
- USP15 (ubiquitin specific peptidase 15)
- USP21 (ubiquitin specific peptidase 21)
- USP32 (ubiquitin specific peptidase 32)
- USP47 (ubiquitin specific peptidase 47)
- USP7 (ubiquitin specific peptidase 7)
- USP9X (ubiquitin specific peptidase 9 X-linked)

Link: http://amigo.geneontology.org/amigo/term/GO:0035520
